# hypopharynx

Organism: Homo sapiens
Source: Harmonizome dataset TISSUES Text-mining Tissue Protein Expression Evidence Scores
Set type: tissue
Association: protein-tissue associations from automated text-mining of biomedical literature
Measurement: association by text-mining

The portion of the pharynx that lies below the upper edge of the epiglottis and opens into the larynx and esophagus. (BRENDA Tissue and Enzyme Source Ontology, BTO_0001740)

Genes (203):
MMP8, TP53, CDKN2A, ARL6IP4, ATP12A, ATP4A, SMUG1, ZNF135, COPA, ANKRD11, CD6, INTS11, PGRMC1, ADH1B, ADH7, MTBP, NBL1, NMRK2, EGFR, SLC35E2B, MEOX2, GPR65, PI16, CCND1, CD27,
DGCR8, NT5M, APP, EIF4A1, PRKAA2, PFN2, USP22, USP4, GAGE1, CLDN2, SART1, OR6B2, FGF4, IFIT3, THEM5, FPGS, KCNJ11, COL17A1, TMEFF2, BARX1, TMEM51, AHNAK, SLC5A7, XPR1, OR10R2,
WWP1, TIMD4, TEF, DVL3, NDUFAB1, GAGE12I, OR10K1, CYP2E1, NIPBL, SLC10A1, HNRNPL, GSAP, CASP3, FGB, TNFRSF10B, BRMS1, AKT1, BRMS1L, ALDH2, RNF34, SLC43A2, JPT1, TWIST1, DTNBP1, HRK,
SMOX, RND3, SKP2, MIB1, CDC25C, LST1, KRT20, OR10K2, SCN10A, PLK1, OCM2, AATF, CA1, OCM, LAMC2, MIR31, EED, TARS1, HSF2, MAGEA4, CSTA, CCNB1, IFIT1, CA9, MDM2,
PRRC2A, CDKN1A, CNN1, ALB, TNFRSF10A, IGLV2-8, LXN, MTAP, SYP, KRT7, SNAI1, MMP9, PDCD1LG2, ABCG2, ENO2, PLK2, SMAD6, BAX, PRKDC, ADH1A, MCRIP2, MIR210, MGARP, ECI1, CDH1,
ABCB1, GART, LSS, B4GALT5, MIR221, HPD, HSP90AB1, CTNNB1, SGPL1, IFITM1, AK6, RGN, TXNRD1, TRPM7, SPAM1, FDFT1, SRGN, FGF3, SERPINB3, BIRC5, NPTXR, PLAU, GPX2, UROD, CD22,
HIF1A, PAOX, LGALS1, H2AX, RIPK1, CFB, MTDH, HRAS, UBA52, DLL1, DHFR, HLA-A, MAP1LC3B, TNPO3, WDFY2, TYMS, FDPS, C1R, COL7A1, MMP2, EIF4G1, ARPP21, DLL4, NTSR1, COL6A1,
EPHB4, HMBS, C1S, MYOG, ATM, SRSF1, CDH2, CAV1, AXL, CTTN, CDK4, CDKN1C, MTOR, MAPK3, MMP3, CAT, ATG5, BMP6, ITGA6, XRCC6, TNFSF10, NRAS, ILK, EEF2, CD44,
TGFBR1, CHEK1, EPCAM
